# regulation of protein localization to centrosome

Organism: Mus musculus
Source: Gene Ontology annotations
Aspect: biological process
Evidence codes: IBA biological aspect of ancestor; IEA electronic annotation; ISO sequence orthology; ISS sequence or structural similarity

Any process that modulates the frequency, rate or extent of protein localization to centrosome.

Genes annotated directly (3):
- Cep72 (centrosomal protein 72): involved in, IBA; IEA; ISO
- Rab11a (RAB11A, member RAS oncogene family): involved in, ISS; IEA; ISO
- Rab11fip3 (RAB11 family interacting protein 3 (class II)): involved in, ISS; IEA; ISO

Further genes annotated to more specific terms (10):
- Apc (APC, WNT signaling pathway regulator)
- Bicd1 (BICD cargo adaptor 1)
- Cep250 (centrosomal protein 250)
- Gsk3b (glycogen synthase kinase 3 beta)
- Mark4 (MAP/microtubule affinity regulating kinase 4)
- Nin (ninein)
- Nsfl1c (NSFL1 (p97) cofactor (p47))
- Nup62 (nucleoporin 62)
- Pard6a (par-6 family cell polarity regulator alpha)
- Ubxn2b (UBX domain protein 2B)

Identifier: GO:1904779
Synonyms: regulation of protein localisation to centrosome
Parent terms: is a regulation of protein localization
Regulates: regulates protein localization to centrosome
Child terms with annotated genes: negative regulation of protein localization to centrosome (4); positive regulation of protein localization to centrosome (7)
